insulin receptor complex (GO:0005899)
Rattus norvegicus, miEAA, GO Annotations indirect mature

microRNAs (5):
- rno-miR-139-5p
- rno-miR-29a-3p
- rno-miR-30a-5p
- rno-miR-320-3p
- rno-miR-378a-3p
